Organism: Mus musculus
Source: Mouse Genome Informatics, Mammalian Phenotype annotations of single-gene genotypes

Genes whose perturbation gives this phenotype (2):
- Psmb8 (proteasome (prosome, macropain) subunit, beta type 8 (large multifunctional peptidase 7)): Psmb8<tm1Hjf>/Psmb8<tm1Hjf> PMID:8066463
- Tap1 (transporter 1, ATP-binding cassette, sub-family B (MDR/TAP)): Tap1<tm1Arp>/Tap1<tm1Arp> PMID:1473153; Tap1<tm1Arp>/Tap1<tm1Arp> PMID:10981964

Phenotype: defective intracellular transport of class I molecules
impaired ability to move major histocompatibility complex class I molecules to the cell surface
Identifier: MP:0001838
Parent terms: is a abnormal antigen presentation via MHC class I
